# mandibulofacial dysostosis, Guion-Almeida type

Organism: Xenopus tropicalis
Source: Alliance of Genome Resources disease annotations
Evidence codes: IEA electronic annotation

A syndrome characterized by progressive microcephaly, micrognathia, microtia, dysplastic ears, preauricular skin tags, speech delay, significant developmental delay, midface and malar hypoplasia.

Associated genes (1):
- eftud2 (elongation factor Tu GTP binding domain containing 2): implicated via orthology, IEA based on EFTUD2 (Hsa), Eftud2 (Mmu), SNU114 (Sce), eftud2 (Dre)

Identifier: DOID:0080196
Synonyms: growth and mental retardation, mandibulofacial dysostosis, microcephaly, and cleft palate; mandibulofacial dysostosis-microcephaly syndrome; mandibulofacial dysostosis with microcephaly; MFDGA; MFDM; MFDM syndrome
Parent terms: is a autosomal dominant disease; is a intellectual disability; is a microcephaly; is a syndrome; is a Mandibulofacial Dysostosis
